# Monocyte, kidney

Organism: Homo sapiens
Source: Human Reference Atlas ASCT+B tables
Organ: kidney
References: PMID:31249312, PMCID:PMC6597610; https://doi.org/10.1038/s41467-019-10861-2; https://doi.org/10.1038/s41586-020-2941-1; https://doi.org/10.1126/science.aat5031

Gene markers (3):
- C1QA (complement C1q A chain)
- HLA-DRA (major histocompatibility complex, class II, DR alpha)
- ITGAX (integrin subunit alpha X)

Protein markers (1):
HLA-DRA

Located in: Interstitium
